# GOBP_RESPONSE_TO_STEROL_DEPLETION

Organism: Mus musculus
Source: MSigDB 2026.2.Mm, GO biological process

response to sterol depletion

Members (20):
Zbtb7b, Erlin2, Spring1, Arhgef10l, Erlin1, Insig1, Srebf1, Pck1, Tmed2, Akt1, Amfr, Insig2, Eif2a, Paqr3, Armc5, Pip4p1, Scap, Eif2ak3, Srebf2, Npc1l1

Exact source: GO:0006991
